Disease: amyotrophic lateral sclerosis type 20
Species: Homo sapiens
Database: Rat Genome Database disease ontology annotations
Description: An amyotrophic lateral sclerosis with juvenile onset that has material basis in mutation in the HNRNPA1 gene on chromosome 12.
Identifier: DOID:0060211
Synonyms: ALS20; amyotrophic lateral sclerosis 20
Parent terms: is a amyotrophic lateral sclerosis
Evidence codes: IAGP association of genotype and phenotype

Genes annotated directly (1):
- HNRNPA1 (heterogeneous nuclear ribonucleoprotein A1): IAGP from OMIM; IAGP from ClinVar PMID:25741868
